TEAD1 (TEA domain transcription factor 1)
Homo sapiens, ChEA3 tissue library, all tissues

Content: genes co-expressed with the factor in samples of this tissue

Co-expressed genes (299):
LAMC1, KIRREL1, PARVA, MYOF, FRMD6, TRIO, TRAM2, CLIC4, FSTL1, EXT1, CRIM1, ITGB1, GNG12, HDLBP, IPO7, MAP4, PTPN14, FERMT2, LMO7, SETD7, CTNNA1, COL12A1, TPM2, HEG1, CAVIN1,
AFAP1, AMOTL1, CALU, MYO1C, YAP1, PXDN, ADAM9, KIF13A, DDR2, TPM4, FBN1, TIMP2, SYDE1, RAD23B, LAMB1, PALLD, ANLN, DAG1, OSMR, SH3BP4, LAMB2, EVC, CDC42BPB, PTPN11, SH3PXD2A,
ASPH, SEPTIN10, WWC2, NDST1, CKAP4, SERPINH1, EHD2, AC013461.1, ATP2A2, COL5A1, MYO1B, CALD1, NFE2L1, ARHGAP29, AFF4, ACTN1, PALM2AKAP2, CCND1, LOXL2, RAI14, FKBP10, MPRIP, VCL, CAV1, CCN1,
CAPN2, DYNC1H1, NCKAP1, NIBAN2, ATP2B4, BDNF, TJP1, KIF1C, NT5E, ACTN4, KANK2, NEK7, LIMA1, CLMP, MRC2, FN1, ABL1, FLNA, ALPK2, CYTH3, ARHGAP35, COL5A2, EFEMP2, DST, PTPN21,
SLC38A2, RAB11FIP5, SEPTIN11, CDH11, DOCK1, ARHGEF17, KIF5B, FAT1, THBS1, ANKRD52, LOX, SACS, UBE3C, CTNNAL1, ANTXR1, PDGFRB, CANX, SMAD3, AC090094.1, GPC1, KTN1, BPNT2, PTPRK, SHC1, GPX8,
FKBP9, PTK7, IRS1, GALNT2, AMOTL2, PRRX1, VASN, COL6A1, TXNRD1, NAV2, CHST3, MXRA7, CCDC80, PLOD2, SAMD4A, FLNB, AJUBA, TNPO1, MYLK, GAS6, MYL9, MXRA8, LMNA, PVR, SLC12A4,
SEC61A1, TWF1, NID2, SVIL, MYPN, TUBB6, MICAL2, CLTC, ICMT, COL6A3, JPH2, LOXL1, CFL2, PTPRM, CTNND1, USP53, COL1A1, ARHGEF12, SPTBN1, GANAB, VEGFC, JCAD, EIF4G1, PDLIM5, LAMA2,
ROCK2, RAB23, TAGLN, ARSJ, NOTCH2, ADAMTS12, CD248, IGFBP4, UACA, RCN1, BCAR3, NID1, GPR107, MET, ITGB5, PKM, SLC39A7, LRP1, SCARA3, PCDHGB5, ITGBL1, ZFP91, ADAMTS2, PPP1R3C, FUBP3,
DLC1, POGLUT3, ADGRA2, CRTAP, LRRC59, SLC20A2, IL6ST, PPFIBP1, PRKDC, GREM1, CEP55, SNX33, POFUT1, GALNT10, FZD6, TMTC1, SPARC, LPAR1, LTBP2, COL6A2, TWSG1, ANO6, CREB3L1, HUWE1, ZFYVE9,
LATS2, MTCL1, MMP2, WNT5B, KPNB1, PLOD1, TNFRSF12A, UBFD1, SLC41A1, CNOT12, PACSIN3, RAPH1, COL16A1, PLXNA1, ZCCHC24, ITGA3, CCN2, WNT5A, SCARF2, LTBP1, FNDC3B, SASH1, FYCO1, NTN4, VGLL3,
KDELR2, CD151, MARCHF4, DPY19L1, TEAD3, MLEC, SMTN, ITGAV, COL1A2, FSTL3, CCDC9B, FGF2, TM9SF3, TENM3, OXTR, RECK, USP13, PCOLCE, EPHA2, MARVELD1, CAST, LMNB2, RBMS2, CKAP5, IPO5,
ALCAM, BCAR1, STC2, PIP5K1A, NOMO1, TPM1, CREB3L2, LIFR, RASSF8, COL4A2, THSD4, FAM168B, SSR3, ANXA5, CAMSAP2, GPR176, CSPG4, ACO1, DNMBP, EPB41L2, ARCN1, MYH9, LAMA4, FXR1
